Organism: Homo sapiens
Source: miEAA, miRWalk GO mature

microRNAs (50):
hsa-miR-17-5p hsa-miR-324-3p hsa-miR-1-3p hsa-miR-193b-3p hsa-miR-145-5p hsa-miR-370-3p hsa-miR-199a-5p hsa-miR-18a-3p hsa-miR-1301-3p hsa-miR-1229-3p hsa-miR-23b-3p hsa-miR-10b-5p hsa-miR-935 hsa-miR-34c-5p hsa-miR-26b-5p hsa-miR-335-5p hsa-miR-93-5p hsa-miR-149-5p hsa-miR-100-5p hsa-miR-34b-5p hsa-miR-23a-3p hsa-miR-20a-5p hsa-miR-199a-3p hsa-miR-30a-5p hsa-miR-19a-3p
hsa-miR-98-5p hsa-let-7d-5p hsa-miR-516a-3p hsa-miR-155-5p hsa-let-7b-5p hsa-miR-103a-3p hsa-miR-877-5p hsa-let-7e-5p hsa-miR-877-3p hsa-miR-16-5p hsa-miR-516a-5p hsa-miR-92a-3p hsa-miR-30a-3p hsa-miR-615-3p hsa-miR-34a-5p hsa-miR-146a-5p hsa-miR-302a-3p hsa-miR-132-3p hsa-miR-124-3p hsa-miR-26a-5p hsa-miR-18a-5p hsa-miR-101-3p hsa-miR-20a-3p hsa-let-7a-5p hsa-miR-7-5p

microRNA set: GO0001937 negative regulation of endothelial cell proliferation
